Organism: Homo sapiens
Source: Alliance of Genome Resources disease annotations
Evidence codes: IAGP association of genotype and phenotype; IEP expression pattern

Associated genes (6):
- BGLAP (bone gamma-carboxyglutamate protein): marker, IEP PMID:18422975
- BMP4 (bone morphogenetic protein 4): marker, IEP PMID:18422975
- CTNNB1 (catenin beta 1): marker, IEP PMID:18422975
- GNAS (GNAS complex locus): implicated, IAGP
- SPARC (secreted protein acidic and cysteine rich): marker, IEP PMID:18422975
- SPP1 (secreted phosphoprotein 1): marker, IEP PMID:18422975

Disease: progressive osseous heteroplasia
A syndrome characterized by infantile onset of dermal ossification followed by progressive bone formation in skeletal muscle and deep fascia that has material basis in heterozygous loss of function mutation in the Gs-alpha isoform of the GNAS gene on chromosome 20q13.32.
Identifier: DOID:0111535
Synonyms: cutaneous ossification; ectopic ossification familial type; familial ectopic ossification; osteodermia; osteoma cutis; osteosis cutis
Parent terms: is a autosomal dominant disease; is a syndrome; is a Metabolic Bone Diseases; is a Heterotopic Ossification; is a Genetic Skin Diseases
